Organism: Homo sapiens
Source: Gene Ontology annotations
Aspect: biological process
Evidence codes: ISS sequence or structural similarity

Genes annotated directly (2):
- KHDC3L (KH domain containing 3 like, subcortical maternal complex member): involved in, ISS
- NLRP5 (NLR family pyrin domain containing 5): involved in, ISS

Further genes annotated to more specific terms (260):
CHGA, SPG11, ACTR1B, NDE1, LMNA, FCER1A, STK25, BBS2, CDK5, CBL, INPPL1, BTBD8, FNBP1L, MRGPRX2, DYNC1H1, ARMC10, OOEP, RAB6A, PIK3CD, PDCD10, BLOC1S5, STXBP3, DNM1, RAB1A, IKBKG,
KAT5, EPCIP, KPNB1, STXBP2, UNC13B, KIFBP, GJA1, SYNE3, AP3B2, NEFL, ARHGEF2, LLGL2, AP1G1, KIF1A, TSG101, ITGB1, RIPOR1, SNAPIN, SNAP25, MAP4, HDAC6, UBB, NUMA1, NPM1, KIF5A,
NSFL1C, LRPPRC, SPIRE1, BLOC1S4, TLE6, AP3S2, MLPH, AP3S1, NLRP2, KIF5B, RAB11B, BBS7, ARL6, DCTN1, KIT, FEZ1, LLGL1, TACC3, PPFIA2, MILR1, STXBP1, KIFAP3, SUN2, LIN7B, HAP1,
MGARP, ZW10, RAB11A, KIF3A, EIF6, BLOC1S1, HOOK3, PIK3CG, CCDC186, DNM3, COPS5, NOP9, BCCIP, AP3D1, CCDC66, MAPT, ARHGAP21, BLOC1S6, ITGA4, ESPL1, TESK1, KIF16B, CADPS2, RAB27A, BLOC1S3,
ANKFN1, BBS5, LMNB1, SKA3, TOR1A, BICDL1, GNAQ, BICDL2, CENPA, CLMN, CADPS, NUSAP1, ZBED3, SKA2, CLASP1, MX2, CLNK, DTNBP1, HDAC3, DLG1, NUP88, TRIM46, SYNE1, MAP2K1, LSG1,
RAN, MYO5A, NUP160, SPIRE2, S100A13, TUBA1A, SYNE2, DYNLT1, CDK5RAP2, MOS, GPSM2, KIF13A, CLASP2, YWHAZ, ARMCX1, TACC1, PKHD1, LIMK2, KIF5C, DNM2, DOCK7, FMN2, RHOT2, LMNB2, TRAK2,
GRP, KIF28P, KIF1B, LIN7C, MX1, SAPCD2, SYT4, FYCO1, KXD1, ENKD1, ARMCX2, BORCS8, GPSM1, PADI6, CDR2L, KIF1C, PAFAH1B1, TACC2, TRAK1, TANC2, PCM1, UXT, SYNJ1, APOLD1, MISP,
BLOC1S2, TMEM201, OPA1, LYN, BORCS6, UNC13A, KIF3B, HSBP1, VAMP7, CFL1, SCN11A, NEFH, UNC13C, CENPE, WASL, ACTR10, BBS4, BUD23, RAB17, ARMCX3, AP3B1, ACTR1A, DYNC1I1, ARMCX6, NMD3,
TMEM230, NDEL1, BICD2, MARK1, BORCS5, MAP1S, SNCA, BORCS7, SPAST, DCTN2, SUN1, SDAD1, CDC42, PKD1, GPR143, HTT, WASF1, SLC18A2, NR4A3, F8A1, RAB3A, IGHE, SKA1, MAPRE1, GPR15LG,
SYT11, RHOT1, MKKS, BTK, EZR, NHERF1, SHROOM2, KIFC2, ACTN4, RPS15, UBXN2B, MREG, CLN3, HIF1A, RAB44, LIN7A, NLRP7, XPO1, AP3M2, GNAI1, AP3M1, PEX14, COPG1, MYO19, INSC,
LTV1, BICD1, PDZD11, CEP83, NUDC, KIF25, SYBU, SNAP23, NDC80, SPDL1

GO term: establishment of organelle localization
The directed movement of an organelle to a specific location.
Identifier: GO:0051656
Synonyms: establishment of organelle localisation
Parent terms: is a establishment of localization; is a organelle localization
Child terms with annotated genes: ribosomal subunit export from nucleus (13); nuclear migration (24); mast cell degranulation (22); establishment of spindle localization (58); establishment of vesicle localization (103); establishment of mitochondrion localization (36); establishment of centrosome localization (6); establishment of Golgi localization (8); organelle transport along microtubule (89); microtubule plus-end directed mitotic chromosome migration (1); autophagosome-dependent secretion (1)
